Pathway: CD40
Species: Mus musculus
Database: Institute of Bioinformatics, Enrichment Map gene sets
Note: members projected from human orthologs

Genes (21):
- Akt1 (Akt serine/threonine kinase 1)
- Chuk (conserved helix-loop-helix ubiquitous kinase)
- Fgr (FGR proto-oncogene, Src family tyrosine kinase)
- Fyn (Fyn proto-oncogene, Src family tyrosine kinase)
- Ikbkb (inhibitor of kappaB kinase beta)
- Jak3 (Janus kinase 3)
- Jun (Jun proto-oncogene, AP-1 transcription factor subunit)
- Lck (lck proto-oncogene, Src family tyrosine kinase)
- Lyn (Lyn proto-oncogene, Src family tyrosine kinase)
- Map2k1 (mitogen-activated protein kinase kinase 1)
- Mapk1 (mitogen-activated protein kinase 1)
- Mapk14 (mitogen-activated protein kinase 14)
- Mapk3 (mitogen-activated protein kinase 3)
- Mapk8 (mitogen-activated protein kinase 8)
- Mapk9 (mitogen-activated protein kinase 9)
- Myc (Myc proto-oncogene, bHLH transcription factor)
- Nfkbia (nuclear factor of kappa light polypeptide gene enhancer in B cells inhibitor, alpha)
- Pik3r1 (phosphoinositide-3-kinase regulatory subunit 1)
- Plcg2 (phospholipase C, gamma 2)
- Stat3 (signal transducer and activator of transcription 3)
- Syk (spleen tyrosine kinase)
